Relations of Homo sapiens GMNN in curated interaction databases, through Pathway Commons

GMNN interacts with ANAPC2 (DIP) [PMID 23708001]; ANGPT4 (BioGRID) [PMID 33961781]; ARNT (IntAct/BioGRID) [PMID 21988832]; ATM (IntAct/BioGRID) [PMID 26496610]; AURKA (BioGRID) [PMID 23695679]; BAG1 (BioGRID) [PMID 33961781]; BAG2 (BioGRID) [PMID 33961781]; BAG4 (IntAct/BioGRID) [PMID 28514442, 33961781]; C2orf68 (IntAct/BioGRID) [PMID 26186194, 28514442, 33961781]; CAMKK2 (BioGRID) [PMID 36736316]; CANX (BioGRID) [PMID 35271311]; CASP3 (BioGRID) [PMID 17261582]; CASP8 (IntAct/BioGRID) [PMID 26496610]; CCDC146 (IntAct/BioGRID) [PMID 25416956, 26186194, 28514442, 31515488, 32296183, 33961781]; CCNA2 (IntAct/BioGRID) [PMID 26186194, 26496610, 28514442, 33961781]; CCNF (BioGRID) [PMID 36114006]; CDC20 (BioGRID) [PMID 11562349, 23695679, 32076268]; CDC23 (DIP) [PMID 23708001]; CDC27 (DIP/BioGRID) [PMID 23708001, 32076268]; CDH1 (BioGRID) [PMID 23695679]; CDK1 (IntAct/BioGRID) [PMID 26186194, 28514442]; CDK10 (BioGRID) [PMID 36736316]; CDK2 (IntAct/BioGRID) [PMID 23455922, 26186194, 28514442, 33961781]; CDK3 (IntAct/BioGRID) [PMID 26186194, 28514442, 33961781]; CDKN1A (BIND/IntAct/BioGRID/HPRD) [PMID 15232106].
GMNN interacts with CDKN2A (BIND/IntAct/BioGRID/HPRD) [PMID 15232106, 27229929]; CDT1 (BIND/IntAct/DIP/BioGRID/HPRD) [PMID 11125146, 14578910, 14993212, 15138268, 15232106, 15257290 and 18 more]; CEP192 (IntAct/BioGRID) [PMID 28514442]; CERK (IntAct/BioGRID) [PMID 28514442, 33961781]; CKS1B (IntAct/BioGRID) [PMID 28514442, 33961781]; CKS2 (IntAct/BioGRID) [PMID 28514442, 33961781]; CLTB (IntAct/BioGRID) [PMID 26496610]; CSNK2A1 (BioGRID) [PMID 17261582]; CT45A5 (BioGRID) [PMID 33961781]; CTC1 (IntAct/BioGRID) [PMID 28514442, 33961781]; CUL3 (BioGRID) [PMID 35563538]; E2F4 (IntAct/BioGRID) [PMID 28514442, 33961781]; E2F5 (IntAct/BioGRID) [PMID 28514442, 33961781]; EHMT1 (IntAct/BioGRID) [PMID 26496610]; EWSR1 (BioGRID) [PMID 24999758]; FAM83D (IntAct/BioGRID) [PMID 28514442, 33961781]; FAM9C (BioGRID) [PMID 33961781]; FBXO38 (BioGRID) [PMID 30804394]; FBXO5 (IntAct/DIP) [PMID 23708001]; FZR1 (DIP/BioGRID) [PMID 11562349, 21700221, 23708001, 29875408]; GLIS2 (IntAct/BioGRID) [PMID 32296183]; HDAC11 (BioGRID) [PMID 20980834]; HDAC3 (BioGRID) [PMID 16924111]; HECTD1 (IntAct/BioGRID) [PMID 28514442, 33961781]; HERC4 (IntAct/BioGRID) [PMID 26496610].
GMNN interacts with HMMR (IntAct/BioGRID) [PMID 28514442, 33961781]; HOXA10 (HPRD) [PMID 14973489]; HOXA11 (HPRD) [PMID 14973489]; HOXA7 (HPRD) [PMID 14973489]; HOXB1 (IntAct) [PMID 22615398]; HOXB7 (HPRD) [PMID 14973489]; HOXC8 (HPRD) [PMID 14973489]; HOXC9 (IntAct/HPRD) [PMID 14973489, 22615398]; HOXD10 (IntAct/HPRD) [PMID 14973489, 22615398]; HSPA1A (BioGRID) [PMID 33961781]; HSPA1B (BioGRID) [PMID 33961781]; HSPA2 (BioGRID) [PMID 33961781]; HSPA7 (BioGRID) [PMID 33961781]; HSPA8 (IntAct/BioGRID) [PMID 28514442, 33961781]; HSPBP1 (IntAct/BioGRID) [PMID 28514442]; HULC (BioGRID) [PMID 32572027]; IMPDH1 (IntAct/BioGRID) [PMID 21988832]; ISL1 (IntAct) [PMID 22615398]; KANK2 (IntAct/BioGRID) [PMID 32296183]; KAT7 (BioGRID) [PMID 16428461]; KBTBD4 (BioGRID) [PMID 33417871]; KLHL22 (IntAct/BioGRID) [PMID 28514442, 33961781]; LNX1 (IntAct/BioGRID) [PMID 32296183]; LRWD1 (BioGRID) [PMID 31160578]; MCIDAS (IntAct/BioGRID) [PMID 21543332, 28514442, 33961781].
GMNN interacts with MCM6 (BIND/IntAct/BioGRID/HPRD) [PMID 15232106]; MID1 (IntAct/BioGRID) [PMID 28514442, 33961781]; MID2 (IntAct/BioGRID) [PMID 28514442, 33961781]; MSL1 (IntAct/BioGRID) [PMID 28514442, 33961781]; MSX1 (IntAct) [PMID 22615398]; MTMR1 (IntAct/BioGRID) [PMID 28514442, 33961781, 35271311]; MYC (BioGRID) [PMID 30415952]; MYO5C (IntAct/BioGRID) [PMID 28514442, 33961781]; NCF1 (BioGRID/HPRD) [PMID 16052631]; NPHP3 (IntAct/BioGRID) [PMID 28514442, 33961781]; PAX6 (IntAct) [PMID 22615398]; PHC1 (HPRD) [PMID 14973489]; PIF1 (BioGRID) [PMID 33961781]; PLEKHA4 (BioGRID) [PMID 31091453]; PNKD (IntAct/BioGRID) [PMID 26186194, 28514442]; POTEB3 (IntAct/BioGRID) [PMID 28514442]; POU5F1 (IntAct) [PMID 22615398]; PTPN11 (IntAct/BioGRID) [PMID 32296183]; REPIN1 (BioGRID) [PMID 16924111]; RNF2 (BioGRID) [PMID 18650381]; RUNDC3A (IntAct/BioGRID) [PMID 28514442, 33961781]; S100P (BioGRID) [PMID 33961781]; SAPCD2 (IntAct/BioGRID) [PMID 32296183]; SCMH1 (HPRD) [PMID 14973489]; SIX3 (BIND/IntAct/HPRD) [PMID 14973488, 22615398].
GMNN interacts with SIX5 (BioGRID) [PMID 33961781]; SKP2 (IntAct/BioGRID) [PMID 28514442, 33961781]; SMARCA2 (BioGRID) [PMID 17261582]; SMARCA4 (BioGRID) [PMID 16024661]; SNAP91 (BioGRID) [PMID 33961781]; SPCS1 (BioGRID) [PMID 33961781]; SPOP (BioGRID) [PMID 34599168]; STN1 (IntAct/BioGRID) [PMID 28514442, 33961781]; SUPT6H (IntAct/BioGRID) [PMID 26496610]; TARBP1 (IntAct/BioGRID) [PMID 28514442, 33961781]; TEDC1 (BioGRID) [PMID 33961781]; TFDP1 (IntAct/BioGRID) [PMID 27705803, 28514442, 33961781]; TGIF2LY (IntAct/BioGRID) [PMID 28514442, 33961781]; TPGS1 (BioGRID) [PMID 33961781]; TRIM27 (BioGRID) [PMID 33961781]; TYK2 (IntAct/BioGRID) [PMID 28514442, 33961781]; WDR5 (BioGRID) [PMID 32076268]; ZMYM4 (BioGRID) [PMID 26344197]; ZNF250 (IntAct/BioGRID) [PMID 32296183]; ZNF439 (IntAct/BioGRID) [PMID 25416956, 31515488, 32296183]; ZNF785 (IntAct/BioGRID) [PMID 28514442, 33961781]; ZZEF1 (IntAct/BioGRID) [PMID 28514442].
GMNN is in a complex with CDC6 (CORUM) [PMID 15448696]; CDT1 (IntAct/CORUM) [PMID 14681455, 19906994, 24064211, 29243212]; HOXC9 (IntAct) [PMID 14681455, 14973489]; HOXD10 (IntAct) [PMID 14681455, 14973489]; MCIDAS (IntAct/CORUM) [PMID 14681455, 21543332, 24064211, 29243212]; ORC1 (CORUM) [PMID 15448696].